# PMC4676116-12977 2015 226 MOESM2 ESM.xlsx-2012-10-13-analysis Th17 illumi-Supplemental Table S2 Transcripts Down Regulated In Th17 Versus Th1 Subsets

Organism: Homo sapiens
Source: Enrichr library Rummagene signatures
Set type: gene sets mined from supplementary tables of open-access papers
Resource: https://rummagene.com/

Labelled down (1119):
RALB, OSBPL10, NSUN2, CBX6, NUCLEOLIN, NOPCHAP1, CCDC86, SKP2, DPH3P1, DRAM1, IPO11, CCL18, DHX33, EIF5B, RPS26P11, TMEM201, MRPL2, CAVIN4, DPH3, BZW2, LAIR2, TFG, OGFOD1, RBM28, KIF1B,
CACYBP, TUBB3, UCHL3, TUBB6, HSD17B12, FILIP1L, TCERG1, AEN, CDC6, RIOX2, ACACA, YARS1, UCHL5, MIX23, MRPL35, SPAG1, LYAR, NPL, FEN1, NOTCH1, SLC25A22, ZNF598, IKBIP, USP13, CISH,
PAK1IP1, VARS2, CDC42, MIIP, WDR77, NUP155, EIF3B, RTCB, TNFSF14, PEX2, PTK2, CDK6, CETN3, ALG13, RRP7A, DYRK3, TXNDC5, KHK, IL3, PLEKHN1, RAD23A, IL2RA, NFKBIA, MRRF, UBQLN1,
KIR2DS5, ATAD3B, RARS1, NME1, CMBL, SLC25A15, MINDY3, CCDC6, ILDR1, CAPSL, DNAJB11, BTF3, TEX10, SHPK, CCND3, CD40, SENP5, MTFR2, SNRPB, PIMREG, NKG7, POLR3G, LARS2, IMP4, GSDME,
SUV39H1, TIPIN, ADAM7, RMDN3, PSMG3, SCAMP3, MBOAT7, KIR2DS4, MTHFD1L, UPP1, NPSR1, RCC1, PMPCA, TIMM21, NT5DC3, FAM216A, FUOM, CENPV, WDR41, TXNDC17, PAQR7, SKA3, SNX5, IFI27L2, TMEM200A,
IDH3A, NEK6, NDUFAF4, IFNL1, PDIA4, MYOF, EXO1, SREK1, COPRS, RRS1, CCDC59, STK3, MRPS23, LYRM4, FKBP1A, NLN, NEFH, GALE, PMM2, PGRMC1, MRPL37, SPRYD7, CDC25A, SERPINB6, PON2,
PPP2R1B, KCTD15, EEF2KMT, MRPS34, BYSL, NIBAN2, ABHD10, NT5DC2, OSM, PRKDC, LARP1B, PRXL2A, MCOLN2, PGAM5, FGR, IARS1, CHKA, EPRS1, FLOT1, MAPKAPK3, FSCN1, GATC, ANKLE1, HEMK1, LTA,
SLC31A1, CTTN, NXT1, EIF1AY, MAD2L1, RHPN2, KCNK5, CCR1, FBXO22, TARBP2, METTL17, LYPLA1, LPCAT1, KYAT3, ZNG1A, NLRP7, MPP1, CASZ1, SNU13, MTX2, DHCR24, HPDL, RHEBL1, ADCY3, NET1,
NANS, FIGNL1, RFXAP, DNAJC11, SLC30A1, NLRP2, ZKSCAN2, KLRG1, MRPL46, NPRL3, ZMYND19, RPS15, CDK2, EFTUD2, MRPS26, LIG3, NOC4L, PRELID3A, LEO1, GAD1, CNOT9, RAD51, ME2, B3GALNT1, LAP3,
TNFSF9, YBX3, PCCB, NGRN, UBE2T, NUP50, SRPK1, GNG10, CORO1B, RANBP1, TNPO1, SSRP1, SLC37A3, SLC39A14, EXOSC3, PRMT3, NME4, SCN3A, DKC1, CIITA, SURF6, KIR3DP1, DCBLD1, CSNK2A1, MAOA,
RABGGTB, ATP12A, METTL16, HSP90AB1, SLC38A5, SLC25A4, BLOC1S2, HEATR3, CCNH, RBM39, TMEM41A, SLC1A5, HSPD1, ABCE1, GZMK, XBP1, CSNK2A3, PECAM1, SLC43A3, RDH10, SUPV3L1, DLL3, ETS2, CD300A, IFT46,
PFAS, CXCR5, XCL2, NUDT3, PDF, GTPBP4, RTKN, FOSL1, NFS1, JAK2, TOP1MT, DHRS3, DNAAF5, GART, PITRM1, ALDH18A1, RCL1, ASMT, SLC39A8, HSP90AB3P, BPGM, GNL2, TST, ASNS, LACTB,
RFLNB, ALDH4A1, POLR3F, NAT10, PCGF6, RPL7L1, IPO7, EIF3C, TUBA3D, TIMM23, PGAM1, MAPK13, ZNF296, RPP30, AGFG1, ADK, TPI1, PINX1, KIR2DL3, EEF1E1, BUD23, SLC25A26, EI24, MARCKS, NOC3L,
GINS4, MESP1, VDAC1, CMSS1, TIAM2, PPIL1, NR2F6, ZNG1C, NIFK, MID2, KRR1, NABP2, NUDC, SLC27A2, FAH, DPCD, KIR2DL2, MCM6, EXOSC4, DNAJA1, BDH1, DNMT3A, MRPL17, MTFR1, TRMT11,
RRBP1, ATP5MC1, ATP2A2, ETNK1, DACT1, RPAP3, ZBTB32, TSR1, CENPO, NAPSA, DNAJA4, IL4, GJB2, KIR2DS1, UTP23, TSPAN3, SWAP70, GEMIN5, KPNA4, SNAPC4, ACTL6A, SH2B3, RAB23, SOCS1, PRPF4,
ASPH, TUBB2B, CDK5RAP1, DDI2, DPM2, PA2G4, ACSL5, RP9, PROM1, IL5RA, MTMR2, CCL4L2, F12, PPM1G, NFIL3, PSMC3IP, S1PR5, LAS1L, WDR74, P2RX5, VPS37C, TIMD4, TOE1, BRIX1, CCDC85B,
FHL2, KIR3DS1, SRSF10, ITPR1, ZNF827, RPE, TIMM23B, CTU2, ECD, CREG1, LRR1, BOP1, SLC2A6, GTF2F2, ID2, PSMD1, SLC19A1, TEAD4, RHOQ, PSAT1, HOPX, HNRNPA1L2, GGCT, PLEKHB2, MARS2,
SLC25A37, PTGER2, AUH, ZNG1E, ODC1, CD86, MT2A, PLEK, SLC30A5, EXOC2, HEATR1, KIR2DL5B, ABHD17C, STEAP1B, TNFRSF9, PPAN-P2RY11, TIMM8A, PDCD2L, WDR89, SIGLEC10, RBFA, RNLS, EAF2, RNF125, ORC1,
ANAPC1, CDR2L, AMD1, IER3, RPF2, CCL3, CCT8, RAD51C, PES1, CDC45, GAR1, SERPINB8, ALG3, STAG3, GINS3, DRG1, NFKBIB, SNX10, PPAN, YES1, STOML2, HROB, KLHL18, SEMA4A, MRPS12,
EIF1AX, DCUN1D5, CCT6A, KNSTRN, WDR4, PGD, TRUB1, NOP16, TTC38, GNPTAB, VWCE, ANTKMT, B4GALT4, GTPBP3, NME2, ACD, STARD3NL, MPDU1, SETBP1, GZMB, CHPT1, ATP1B3, TTC4, CCL4, HSPA4,
NAA15, PELO, ATP6V0A2, GNA11, STARD7, CCT3, RFC4, RIOK1, GPR180, CBX3, TUBB, RPS24, PLOD1, RSRC1, ELL2, NPM3, RPL13, UTP14C, TWSG1, HSPA9, PRPF19, ATAD3A, SNTB1, ACOT7, TUBA1C,
GZMA, IFI27L1, EXTL2, IGSF3, NOP14, MRPL49, BCAP29, TMEM97, SIGLEC16, TPTE, RPL36, PTRH2, AFG3L2, PSMB5, RUVBL2, NDFIP2, CELSR3, MAP3K8, DHODH, DDX31, EIF4A1, SLC26A6, SLC25A3, DUSP14, FARSA,
DUS3L, LRRC20, RRM2B, ARID5A, LRPPRC, EEF1B2, EDARADD, MRPL4, UAP1, MCM4, CD14, BCS1L, KCTD5, ZNG1B, PSMC4, NTAQ1, NDC1, ARL5A, NUP35, TNFRSF8, YIF1A, CSNK1G1, CRLS1, WDR75, DNAJC12,
TUBGCP4, PEMT, CHRNA5, ITPRIPL2, CCL3L1, KAT2A, CDK4, MYDGF, PTS, TYROBP, GATM, UTP11, NCAPH2, GNL3, AIF1, ATF4, DDX47, UTP4, MTX1, ATIC, EGFL6, CCT7, EMILIN2, KIR2DS3, PYCR1,
KIR3DL2, LIF, KIR2DL1, RNFT2, POLE2, CISD1, RPL6, ST8SIA4, PSMC1, CLDND2, THY1, PTGES3L-AARSD1, KHSRP, ZNRD2, ALDH1B1, DUSP2, GINS2, SDHAF3, RRM2, LAT2, TOMM34, ATF6, PTPRK, RFC2, CCDC28B,
ARL2, KIR3DL3, LRP8, KLC1, BAMBI, NRP1, BEND4, DDB1, PSMD3, LAIR1, APEX1, TMEM98, LDHA, TMEM38B, STT3A, YME1L1, SNRPA1, HAX1, RPL8, DIAPH3, ENDOD1, PAICS, NUP93, SORD, BEND3,
IPO5, ATG7, IL3RA, CYREN, ECE2, PARVG, PNO1, NCBP2L, CPNE8, MVK, ALG14, STX3, MPZL1, FAM241B, OXCT2, HNRNPDL, SLC39A4, CSF1R, NRIP3, TTC27, TRIAP1, KRTAP20-2, CST3, DDX21, KLHL23,
JADE3, IL1R2, MRPS30, DFFA, RRP12, EIF6, AARSD1, SDC4, PDIA5, GCLM, IL6, CASP3, MCM7, IRAK1BP1, ACY1, GRPEL1, DHRS7B, PPP1R14B, NCBP2, ARPC1A, PIK3R2, GSK3B, SLC25A19, ENO3, C1QBP,
CHCHD3, HSF5, IFNL3, URB2, PFKM, PPP1R14C, SOCS2, IPO4, CSF2, CYB5A, SLC38A10, ENPP3, ZNF326, CD68, DTD1, COQ3, DYNLT5, POLR2D, RAD54L, SRPRA, LMNA, FAM86B2, FKBP4, PLAGL2, FOXA3,
MTHFD2, FZD3, UXT, MRTO4, GET4, HK2, FAM89A, PRDX3, EBP, IRF8, CALU, GPR84, OAS2, PIGA, SULF2, EXOSC8, TRIB3, DPAGT1, GUF1, MMACHC, PDXP, DHRS9, MRPL39, FCER1G, NSDHL,
XRCC3, GFPT1, ETFA, POLA2, CHPF, SELENOI, ADRB2, ASPHD2, OTUD6B, SNX8, HNRNPA1, HOMER2, ARF4, DHRS2, ACTN1, NME1-NME2, HAGHL, CCL17, NMD3, SNCA, STEAP1, VARS1, GPR160, ADRM1, DENND5A,
CENPI, GCNT1, UBE2M, ARPC5L, RAE1, CYB5D1, POLR2H, FAM91A1, LYN, MTPAP, EZH2, E2F6, MAPKAP1, NOCT, ATAD3C, MANF, ALKBH2, PLCG2, PRSS21, LHFPL6, DNAJA3, TFAM, DLK2, PSMG1, CTPS1,
NUP58, CCNE1, OASL, TAGLN3, MCM10, XRCC5, IGF2BP3, KIR2DS2, MCAT, INO80C, GCH1, TSPAN33, SQLE, RRP9, POLR1G, RRP15, TCP1, TIPRL, MRPL3, RFC3, ZPR1, NDUFA9, RPL29, ZNG1F, UTP15,
IFNG, SLC39A1, POP7, FASTKD2, PPAT, RGS16, ILF2, MPHOSPH10, FASN, MTHFD1, FKBP1C, RER1, ACAT2, NME2P1, PSPH, NAF1, CHCHD6, HMGA1, MAPK6, PUM3, LIN52, PBK, SLC9B2, YRDC, ENOPH1,
ORC6, SLC39A3, RRP7BP, STRAP, RUVBL1, ITM2C, RCC1L, TOMM40, CKS1B, MTFP1, DDX56, CCT2, AQP11, GPRC5C, NUF2, DUSP6, ESM1, RAP1GDS1, B3GNT2, CYC1, GPT2, RRAD, PCNA, NAE1, NDUFAF2,
DNA2, UBA1, POLR1C, TUBG1, BCL2L1, XPOT, SEH1L, TFB2M, PRPSAP2, STARD8, PMAIP1, TRAP1, PRMT5, MRE11, PHB1, NCALD, TMEM273, TMED3, TRIP10, CDCA4, OLIG3, PSMD11, PDIA6, PGAM4, CCT4,
LSM12, EBNA1BP2, MELK, FAM86B1, KIR2DP1, SIGMAR1, CCR7, UTP14A, LARP1, ERCC8, SRPRB, ATF3, MT1X, CMC1, SLC7A1, PPA1, MORF4L2, PGM3, FANCE, WDR5, BATF3, IL9, GABPB2, HELLS, SOX13,
RPEL1, MTFMT, WFS1, OSTC, DYNC2LI1, TIMCC, MED8, CBS, GFOD1, RRAS2, PLAU, EIF3CL, AACS, E2F5, CDCA7L, SFXN4, SRP54, SPC25, GFM2, THOC6, ELP5, RPS7, XCL1, PER2, CD83,
SLC9A7, HYOU1, AUNIP, PUS1, NUP88, NOS3, MED27, HSPA14, PLS1, NOC2L, BMS1, CHEK1, CCND2, EXD2, GOT1, MIS18A, RBBP8, CARM1, GALR2, TMEM177, CXCR3, AURKB, RCN1, HAUS7, ENTR1,
SIGLEC11, MRPL12, CTNS, KIR3DL1, FASTKD4, IL5, PSMD14, KIR2DL4, TARBP1, GCAT, YWHAE, SIPA1L2, ATP8B4, NFE2L3, GMPPB, GJB6, GZMH, OAT, STAP1, HBEGF, HNRNPAB, HMBS, PSMD12, PSMA1, COA7,
NTMT1, MATR3, DDX10, IL12RB2, RHPN2P1, SEC61G, MCTP2, KIR2DL5A, UCK2, PUS7, SAPCD2, SCARB1, STIP1, AK2, WDR12, CSTF2, NOLC1, SLC7A5, MLST8, IFI27, HSPH1, SLC3A2, SLC29A1, LMNB2, IFNL2,
EXOSC7, RITA1, GOSR2, TMX2, MATK, TTLL12, TAF1A, WDR43, MKKS, TUBA3C, PCK2, SCD, SRP9, WARS1, UBFD1, TIMM44, TPTE2, CEBPB, TGS1, MIEF1, AEBP2, MTERF3, BCCIP, FTSJ1, RSL1D1,
SAP30, MYO19, ZDHHC13, LONP1, VKORC1L1, NFKBIE, CCNC, PTGDR, NGDN, KLRD1, RPL36A, SLC35B1, RPS26, SLC25A44, AHCY, DOLPP1, PRMT1, CTSW, CCL4L1, UBA5, SNRPD1, RAD50, SAMD3, SRRT, UHRF1,
CCL3L3, UQCC1, PARL, CXCL10, MMP25, SLC35F2, DCTPP1, NHLRC2, LSM4, NCEH1, ADCY1, CCL5, SLC35F3, SOD2, SNRPB2, TMEM147, GTF2H3, ERCC1, PDSS1, METTL1, IFRD2, PXYLP1, EOMES, CSTF1, BNIP1,
FAM234B, TRNT1, HNRNPA1L3, BRI3BP, DPH2, SHMT2, PARVB, MRPL42, DRC9, IVD, IRF4, ZNF35, UQCRC1, SPHK1, SLC5A6, RXRA, SLC25A11, GEMIN4, PPRC1

Study: PMC4676116
